regulation of DNA-binding transcription factor activity (GO:0051090)
Drosophila melanogaster, FlyEnrichr library GO Biological Process GeneRIF

Set type: genes linked to the term through PubMed papers that mention both

Genes (26):
- bowl (brother of odd with entrails limited)
- C15 (C15)
- ci (cubitus interruptus)
- CTCF (CTCF)
- Dll (Distal-less)
- DnaJ-1 (DnaJ-like-1)
- dpp (decapentaplegic)
- eff (effete)
- esg (escargot)
- gl (glass)
- hh (hedgehog)
- Jarid2 (Jumonji, AT rich interactive domain 2)
- lz (lozenge)
- M1BP (Motif 1 Binding Protein)
- Mlf (Myelodysplasia/myeloid leukemia factor)
- Mmp1 (Matrix metalloproteinase 1)
- N (Notch)
- nej (nejire)
- ovo (ovo)
- pita (pita)
- pros (prospero)
- rn (rotund)
- sc (scute)
- SoxN (SoxNeuro)
- ssx (sister-of-Sex-lethal)
- Trf2 (TATA box binding protein-related factor 2)
